Organism: Danio rerio
Source: FishEnrichr library GO Biological Process 2018
Set type: genes annotated to a Gene Ontology biological process

Genes (13):
nubpl, ndufaf1, ndufs7, ndufaf5, si:dkey-118j18, ndufaf6, ndufaf3, ndufaf7, foxred1, ndufb3, ndufs8a, ndufs8b, ndufs5

Gene set: NADH dehydrogenase complex assembly (GO:0010257)
